Gene set: positive regulation of protein metabolic process (GO:0051247)
Species: Caenorhabditis elegans
Database: WormEnrichr library GO Biological Process AutoRIF
Set type: genes linked to the term through PubMed papers that mention both

Genes (46):
apr-1, arf-6, blmp-1, C54G4.4, clec-151, clec-29, clec-34, daf-12, daf-15, daf-16, daf-4, daf-9, dbl-1, dre-1, dsh-2, egl-1, elt-2, fbf-2, fpn-1.1, hsp-4, hsp-6, let-23, lin-3, mig-5, mlt-10,
mrp-1, nrde-1, nrde-2, nrde-3, nrde-4, pmk-1, sek-1, skn-1, sma-6, swsn-4, sys-1, tax-6, unc-2, unc-29, unc-38, unc-55, unc-63, unc-8, wee-1.3, wrm-1, zyg-1
